Transcription factor: PRDM10 (PR/SET domain 10)
Species: Homo sapiens
Database: ChEA3, Enrichr query co-occurrence library
Content: the 300 genes that most often appear with the factor in gene lists submitted for enrichment analysis

Co-occurring genes (298):
NCOA3 CHD6 PXDN LRIG1 ZMYND8 PDPK1 HHAT HOOK2 ARID1A EGR1 LCOR ARID5B TRAF3 ARID1B BHLHE40 AURKB SRCAP JMJD1C NCOR2 NAV2 RREB1 JARID2 KAT6B CELSR1 TRIO
NCOA2 CHD7 ZFHX3 CREBBP SERPINB8 PKN1 CUX1 ARID2 POLR1G ARHGAP26 PSD3 DPYSL2 ANK3 EP300 BAZ2B PRDM2 CTDSP2 MELTF CHD2 HIVEP2 SORL1 ADNP TNRC6B TBL1XR1 ITPR1
RERE FEM1C HOOK1 INO80D PIGU ZBTB38 BPTF PRKCA PDE4D UTRN PTCH1 PIK3R1 KMT2C RORA ABLIM1 CHD9 FOXO3 PLPPR3 IRS1 IGF1R GSE1 FLNB WDFY3 FOS TCF7L2
KMT2A PTP4A3 MED13L TCF12 ZMIZ1 ZEB2 SPEN SMAD3 DDR2 ASH1L ATRX TNS3 DHX15 THBS1 NR2C2 CDK6 FOXP1 NEDD4L KLF12 COLEC11 LMO7 NLRP6 SMIM29 GNPDA1 MSI2
MRTFA HIVEP1 SMARCA2 SPRED2 AKAP13 BCL6 ZBTB44 JUN KIF1B DNMT3A NFIA IRS2 TIAM1 HECA FOSL2 CBL KLF6 LPP TEAD1 MEIS2 ATF7IP DLEC1 ARHGAP32 PITRM1 NCOR1
ATXN1 ATP2B4 NOTCH1 TNKS FGFR1 DUSP5 FRMD4A PRKCSH NF1 TET2 TLE3 MYC KANK1 LDLR USP24 ABCA1 MYCBP2 NDRG1 NRIP1 VEGFA BAZ2A EPHA4 TET3 DHX8 IRF2BP2
NSD2 ANK1 CACNA1A SYNE1 JADE2 AGO2 EFNA2 ZNF292 FANCA ETS1 CPEB4 KCNMA1 GADD45B LPAR1 PHF2 DOCK9 ZMYM2 PDE4DIP MACF1 MLF2 CCDC88C POLR1B VPS13C CDKN1A SYNE2
SH3PXD2A KLF9 ELOVL6 NFIB HERC1 DNPEP DMTF1 PHIP ZFP36L1 MTSS1 ZBTB20 FRY ADD3 NBEA ABHD2 LGALS12 ARID4B KLF7 AUTS2 CLOCK FAT1 LYST NSD1 ZHX2 IQGAP2
CEP350 CERS6 AFF1 KMT2B FYN RNASE12 PBRM1 KLF10 SORBS1 AHNAK NRP1 BCOR SATB1 SVIL AAK1 SRGAP1 ETV6 PCDHB16 ST3GAL1 PPARGC1B MEF2D SLC38A1 NCOA6 KLF3 NDST1
TNIK NFKB1 CIT FRYL MKI67 TRPS1 ARHGEF12 PDS5B SMG1 APC DST AGAP1 ITPR2 HSPA8 ATAD2B HDAC9 BAZ1A ZSWIM6 MXI1 POU2F1 PLCB4 MGAM GATAD2B TENM4 MTUS1
HELZ MEF2C TRIB1 RUNX2 BRD2 BACH2 TNRC18 HIPK2 DOT1L TCF20 CHEK2 DYNC1H1 NIPBL ZEB1 LRP8 CNKSR3 ATP2B1 SOS1 HSPH1 WNK1 PALLD REV3L PRP4K AKAP11 PHC3
ZBTB10 ZNF462 DOCK4 ELMO1 BBX SPTBN1 DYRK1A SPRY2 JAG1 XYLT1 NFAT5 BCLAF1 BCL11B HNRNPU NIN ASXL2 PBX1 ATF3 FASN FOXN3 MAST4 ECT2 SGK1
